Stromal cell, Fetus
Homo sapiens, CellMarker 2.0

Cell Ontology: CL:0000499
Papers: Early-Life Compartmentalization of Immune Cells in Human Fetal Tissues Revealed by High-Dimensional Mass Cytometry. Frontiers in immunology 2019 (PMID 31474997)
Tissue: Fetus
Condition: normal

Marker genes (1):
- PECAM1 (platelet and endothelial cell adhesion molecule 1): reported as CD31; experiment (PMID 31474997)
